Organism: Homo sapiens
Source: LncTarD

Positively regulated targets (1):
- TMEM220 (transmembrane protein 220): Hepatocellular carcinoma, cell invasion(-);cell proliferation(-); PMID 34659569

Regulator (lncRNA or gene): TMEM220-AS1 (TMEM220 antisense RNA 1)
